Organism: Homo sapiens
Source: BloodGen3 blood transcription modules
Method: co-expression across 16 blood transcriptome conditions

Genes (31):
PEX39, MRM2, DTWD1, ANKRD39, RAB33A, AEBP2, KIAA1143, OSBPL3, SOX4, CKAP2, ZNF2, PCCA, POFUT2, ZNF696, RNF26, CIAPIN1, INTS11, UBTF, DNAAF10, POLR2L, PRIM1, SMARCAD1, UGDH, ANAPC10, CEP15,
MUSK, ZNF821, SUMF2, HYLS1, RAP1GDS1, PIGH

Module: M15.41
Module aggregate: A2
